carbohydrate binding
Mus musculus, miEAA, miRPathDB GO Molecular function mature

microRNAs (6):
- mmu-miR-501-5p
- mmu-miR-615-5p
- mmu-miR-133b-3p
- mmu-miR-27a-5p
- mmu-miR-675-3p
- mmu-miR-878-3p
